Organism: Xenopus tropicalis
Source: Alliance of Genome Resources disease annotations
Evidence codes: IEA electronic annotation

Associated genes (1):
- recql (RecQ like helicase): implicated via orthology, IEA based on RECQL (Hsa)

Further genes annotated to more specific terms (24):
- polg (polymerase (DNA) gamma, catalytic subunit)
- wrn
- lmna (lamin A/C)
- vcpip1 (valosin containing protein (p97)/p47 complex interacting protein 1)
- ercc1 (excision repair cross-complementation group 1)
- lmnb1 (lamin B1)
- sprtn (SprT-like N-terminal domain)
- zmpste24 (zinc metallopeptidase STE24)
- shox (SHOX homeobox)
- pif1 (PIF1 5'-to-3' DNA helicase)
- exd2 (exonuclease 3'-5' domain containing 2)
- polr3a (polymerase (RNA) III (DNA directed) polypeptide A, 155kDa)
- mtx2 (metaxin 2)
- lmnb3 (lamin B3)
- slc25a24 (solute carrier family 25 member 24)
- lmnb2 (lamin B2)
- sirt6 (sirtuin 6)
- ercc4 (excision repair cross-complementation group 4)
- blm
- pold1 (polymerase (DNA directed), delta 1, catalytic subunit)
- gh2 (growth hormone 2)
- banf1 (barrier to autointegration nuclear assembly factor 1)
- pdgfrb (platelet-derived growth factor receptor, beta polypeptide)
- banf2 (BANF family member 2)

Disease: progeroid syndrome
A syndrome that is characterized by the premature onset of age-related pathologies.
Identifier: DOID:0081332
Synonyms: progeroid disease; progeroid syndromes
Parent terms: is a syndrome
Child terms with annotated genes: XFE progeroid syndrome (2); Wiedemann-Rautenstrauch syndrome (1); Nestor-Guillermo progeria syndrome (2); progeria (18); Werner syndrome (5)
